Organism: Homo sapiens
Source: Harmonizome dataset COSMIC Cell Line Gene Mutation Profiles
Set type: cell line
Association: gene-cell line associations by mutation of gene in cell line
Measurement: gene mutation by data aggregation

Genes (265):
PDE4DIP, TPTE2, PDCD10, CAPN2, SLCO2A1, PCDHA7, CHD7, ZNF721, MROH1, ZDHHC14, WBP2NL, ASXL1, CCND3, MFSD6, GARNL3, RSPH10B2, RSPH4A, FOXD4L1, SLC33A2, ZNF296, ARHGAP4, ICE2, CCDC148, ST3GAL1, MED12,
EPHB2, OTOA, MYOZ2, MUC5AC, SLC27A4, HLA-C, RFPL4A, MAP3K10, LRRC41, CALCR, KLRC3, VPS41, DNAH10, GAK, ZBTB33, ABHD4, KANSL2, PNISR, SLC4A1AP, FLNA, LARP1B, CCDC152, VPS26C, OR5F1, GRIP1,
HUNK, KL, ADAM23, ABCA6, CD276, TPO, USP34, QRICH2, CYP21A2, DIP2B, FAT4, ANKK1, MYH14, STRIP1, ZNF563, RHPN2, USP20, SLC38A9, ZNF91, LMNB2, ST3GAL3, MEI1, HFM1, ARHGAP10, S100B,
TBL1Y, SMARCA4, THSD4, SLC15A1, IL36RN, PTCH1, KIF7, FCGR2B, CD163, STRA6, HEXA, FCGBP, CSMD1, JAG1, KIAA1328, NCOR1, ZNF536, TMEM130, TRANK1, ADK, GAS2L1, GLRB, MYF6, NBEA, PCDHA1,
LPAR2, EXOC2, ITM2A, ZNF638, TRIML1, GUCY2C, TRIO, TP53, MRGPRD, RRAD, STAB2, FRG1BP, POLD3, CACNG7, ZNF584, HTR3D, NOP2, TTC3, FKBP9, NEK10, ZNF214, PCDHGA6, FLNC, HPD, AIPL1,
HLA-B, OPLAH, ASH1L, CATSPERT, POLRMT, KTN1, DHX37, TAF2, AKAP13, ZGPAT, PHC1P1, PDYN, SLC5A8, CCT8, ZNF260, AGTPBP1, SMO, SLC4A11, FAM111A, TMEM52, OR13A1, SHISA6, ZSCAN5B, MINAR1, ISM1,
TCF7L2, KCNK18, MUC5B, PELI3, TMPO, DHRS4L2, CBX2, ADH1B, EML5, ABHD1, SLC16A3, PCDHB14, USP2, AGAP5, NHLRC3, KPNA4, DNAH11, BFSP2, RIN2, ZNF860, EMB, KIR3DL1, ZNF558, SFMBT2, NFE2L2,
KIF17, PTPN3, DLGAP4, PNPLA4, CPAMD8, CEMIP2, CEP72, RIOK2, CASP5, CXCR4, METRN, LPCAT4, SIGLEC8, PCSK5, PHLDB2, IL27, KRT10, BAHD1, USP38, OR2AJ1, AADAC, ADGRG2, TRIOBP, CAPN9, MEFV,
ATP2B2, MROH2B, FUBP3, F10, OR51A7, SPN, TIE1, AGBL1, CDC14A, MUC12, POLD2, TRMT112, CEACAM8, NOLC1, GOLGA2, MYT1L, ADAMTSL2, SLC22A24, ASPM, CCDC138, MCRS1, NRIP2, SLC18A2, DNAJC24, PKD1,
PPIP5K2, SACK1B, IL4R, SF3A1, ANKRD11, ZNF529, PCDHGA7, MPND, KIF11, ATP6V0A2, SLC31A1, ENDOD1, SLC52A3, ABCD4, IGSF8, ATF3, PTP4A3, UROC1, MUC4, TNFRSF21, RSPO2, DNAH5, LPA, STXBP1, KALRN,
NIT1, PCDH7, FMN2, TLN2, SLC38A10, SKOR2, SPTB, STXBP5, NPRL2, ARHGEF10L, DDN, ZNF493, YEATS2, ZBTB49, PCDHA5

Set: EW-16
